# HALOFANTRINE

Organism: Homo sapiens
Source: Probes & Drugs

Targets (17):
- CACNA1C (calcium voltage-gated channel subunit alpha1 C): cellular pActivity 5.72
- CACNA1S (calcium voltage-gated channel subunit alpha1 S): cellular pActivity 5.72
- CALM3 (calmodulin 3): modulator
- CACNA1F (calcium voltage-gated channel subunit alpha1 F): cellular pActivity 5.72
- LMNA (lamin A/C): biochemical pActivity 5.15
- CALM2 (calmodulin 2): modulator
- CALM1 (calmodulin 1): modulator
- CACNA1D (calcium voltage-gated channel subunit alpha1 D): cellular pActivity 5.72
- PF3D7_1443900: biochemical pActivity 5.13
- PMII: inhibitor
- KCNH2 (potassium voltage-gated channel subfamily H member 2): inhibitor; biochemical pActivity 7.4; cellular pActivity 6.7
- AMPC: biochemical pActivity 5.25
- HSP90AA1 (heat shock protein 90 alpha family class A member 1): biochemical pActivity 5.14
- CYP2D6 (cytochrome P450 family 2 subfamily D member 6 (gene/pseudogene)): biochemical pActivity 5.4
- CYP3A4 (cytochrome P450 family 3 subfamily A member 4): biochemical pActivity 5.0
- SLC6A3 (solute carrier family 6 member 3): biochemical pActivity 4.54
- CYP1A2 (cytochrome P450 family 1 subfamily A member 2): biochemical pActivity 4.7
